Organism: Homo sapiens
Source: miEAA, HMDD precursor

microRNAs (1):
- hsa-mir-155

microRNA set: Lymphocytic Choriomeningitis
